GOBP_NEURON_CELL_CELL_ADHESION
Mus musculus, MSigDB 2026.2.Mm, GO biological process

neuron cell-cell adhesion

Exact source: GO:0007158

Members (13):
Astn1, Astn2, Cdk5r1, Icam5, Itgal, Itgb2, Itgb2l, Nlgn1, Nlgn2, Nlgn3, Nrxn1, Ret, Tnr
